Organism: Danio rerio
Source: FishEnrichr library GO Biological Process GeneRIF Predicted zscore
Set type: genes predicted for the term from their co-expression with genes already linked to it

Genes (62):
- nme2a (NME/NM23 nucleoside diphosphate kinase 2a)
- otol1a (otolin 1a)
- apln (apelin)
- bbs1 (Bardet-Biedl syndrome 1)
- kdm6bb (lysine demethylase 6B b)
- opn4.1 (opsin 4.1)
- gja9b (gap junction protein alpha 9b)
- mical2b (microtubule associated monooxygenase, calponin and LIM domain containing 2b)
- meis1b (Meis homeobox 1 b)
- lmo2 (LIM domain only 2 (rhombotin-like 1))
- six7 (SIX homeobox 7)
- fgf10a (fibroblast growth factor 10a)
- nrl (neural retina leucine zipper)
- tal1 (T-cell acute lymphocytic leukemia 1)
- rbp3 (retinol binding protein 3)
- six1b (SIX homeobox 1b)
- gata1a (GATA binding protein 1a)
- fam53b (family with sequence similarity 53 member B)
- lpp (LIM domain containing preferred translocation partner in lipoma)
- LOC100149700
- mef2aa (myocyte enhancer factor 2aa)
- rbm24a (RNA binding motif protein 24a)
- s100s (S100 calcium binding protein S)
- rap1b (RAP1B, member of RAS oncogene family)
- elovl4b (ELOVL fatty acid elongase 4b)
- gja10b (gap junction protein alpha 10 b)
- pde6c (phosphodiesterase 6C, cGMP-specific, cone, alpha prime)
- rho (rhodopsin)
- pdha1b (pyruvate dehydrogenase E1 subunit alpha 1b)
- pax2a (paired box 2a)
- pcsk5a (proprotein convertase subtilisin/kexin type 5a)
- myh11a (myosin, heavy chain 11a, smooth muscle)
- fgf10b (fibroblast growth factor 10b)
- dysf (dysferlin, limb girdle muscular dystrophy 2B (autosomal recessive))
- blvrb (biliverdin reductase B)
- six3b (SIX homeobox 3b)
- kcng4b (potassium voltage-gated channel modifier subfamily G member 4b)
- hs3st3l (heparan sulfate (glucosamine) 3-O-sulfotransferase 3-like)
- fscn2b (fascin actin-bundling protein 2, retinal b)
- vegfc (vascular endothelial growth factor c)
- nqo1 (NAD(P)H dehydrogenase, quinone 1)
- gfi1ab (growth factor independent 1A transcription repressor b)
- cdc14aa (cell division cycle 14Aa)
- bmp16 (bone morphogenetic protein 16)
- myo6b (myosin VIb)
- ilk (integrin linked kinase)
- fli1 (Fli-1 proto-oncogene, ETS transcription factor)
- opn1lw2 (opsin 1 (cone pigments), long-wave-sensitive, 2)
- lmo7b (LIM domain 7b)
- gatd3l (glutamine amidotransferase class 1 domain containing 3, like)
- atp2b1a (ATPase plasma membrane Ca2+ transporting 1a)
- sqstm1 (sequestosome 1)
- spns2 (SPNS lysolipid transporter 2, sphingosine-1-phosphate)
- opn1lw1 (opsin 1 (cone pigments), long-wave-sensitive, 1)
- flna (filamin A, alpha (actin binding protein 280))
- slc17a8 (solute carrier family 17 member 8)
- rhol (rhodopsin, like)
- prnpa (prion protein a (Kanno blood group))
- inhbb (inhibin subunit beta B)
- hsf4 (heat shock transcription factor 4)
- hif1aa (hypoxia inducible factor 1 subunit alpha a)
- guca1ab.1 (guanylate cyclase activator 1Ab.1)

Gene list: lymphoid progenitor cell differentiation (GO:0002320)
